Organism: Mus musculus
Source: MSigDB 2026.2.Mm, Mammalian Phenotype Ontology

Members (56):
Ackr1, Adipoq, Ank, Bbln, Bmncr, Chsy1, Ciita, Cldn18, Clec11a, Clec2d, Col1a1, Col2a1, Cst5, Evc2, Fam20c, Fgfr3, Fig4, Fzd9, Gnptab, Gpr65, Hfe, Idh2, Ifitm5, Inpp5d, Irak3,
Isg15, Itln1, Kitl, Klf10, Mcph1, Mecom, Mfap2, Notch2, Notch3, P3h1, P3h4, Pdia3, Postn, Ppib, Prdm5, Rassf2, Ror2, Runx3, Scube2, Serpinf1, Sh3bp2, Slc10a7, Son, Tmem119, Tmem178,
Tmem263, Tnfsf14, Twsg1, Wdr4, Wwox, Zbtb40

Gene set: MP_DECREASED_TRABECULAR_BONE_VOLUME
decrease in the amount of space occupied by trabecular bone tissue in the skeleton
Exact source: MP:0010879
